Compound: NIROGACESTAT
Species: Homo sapiens
Database: Probes & Drugs

Targets (7):
- APH1A (aph-1A gamma-secretase subunit): inhibitor; biochemical pActivity 8.21; cellular pActivity 8.89; drug target
- APH1B (aph-1B gamma-secretase subunit): inhibitor; biochemical pActivity 8.21; cellular pActivity 8.89; drug target
- GSAP (gamma-secretase activating protein): biochemical pActivity 8.21
- NCSTN (nicastrin): inhibitor; biochemical pActivity 8.21; cellular pActivity 8.89; drug target
- PSEN1 (presenilin 1): inhibitor; biochemical pActivity 8.21; cellular pActivity 8.89; drug target
- PSEN2 (presenilin 2): inhibitor; biochemical pActivity 8.21; cellular pActivity 8.89; drug target
- PSENEN (presenilin enhancer, gamma-secretase subunit): inhibitor; biochemical pActivity 8.21; cellular pActivity 8.89; drug target
